Organism: Mus musculus (genes given as human orthologs)
Source: Harmonizome dataset Allen Brain Atlas Adult Mouse Brain Tissue Gene Expression Profiles
Set type: tissue
Association: gene-tissue associations by differential expression of gene across tissues
Measurement: gene expression by in situ hybridization

High expression (623):
PKMYT1, ALOX5, PILRB, BCL10, MTRFR, PDGFRL, RBM27, SORD, TM7SF2, MYBPHL, ZDHHC12, ZSCAN29, CRYGD, METTL21C, POLG, NOD2, TLL1, PON3, BAP1, FGF19, GSTM1, SLC35H1, NAA50, SLC36A4, FAM124B,
PDCD10, SERPINA11, SH3BGRL2, CENPQ, ZCWPW1, THUMPD1, SEZ6L2, RCBTB2, ATP6V1E1, PHB2, N4BP3, MOCS3, PARP2, SLC22A23, TRAP1, MSTO1, ERMP1, C6orf15, HSPG2, TTC23L, CEP162, SIK3, GFRAL, HIF1AN, SAMM50,
SPNS3, CHMP1A, ABCA2, ACTC1, PDLIM2, TAS2R7, OTOR, CAPZA3, TMEM17, DIP2B, KRT40, GALM, OR2B11, GPR37, TMPRSS11A, GMPS, ZNF397, UBE2I, DAZAP2, CACNG1, DNLZ, DENND5A, DYNC1I1, IFNK, PEX16,
C1orf74, GTSE1, PANK4, SCNN1G, IGDCC3, ADAMTSL2, CHPF2, BCAS3, NCOA4, FRMD4A, MYOM3, MNAT1, NME5, TAS2R41, HOXB13, RNF41, BRMS1L, RNF14, CTRL, ATP5MC3, PLLP, ARHGEF6, COA3, AURKC, KLHL32,
BCL2L1, HMOX1, SLC38A4, EMP2, SLC12A3, PPCS, TRAF5, MPPE1, ENPP5, THTPA, CCDC25, COX14, JAM3, GRM8, WNT7B, NHLH1, HCRTR2, TEX264, GUK1, SNRNP25, PCDHGA3, ANLN, CCDC184, TMED1, ATP5IF1,
LCORL, DAP, NINL, PIRT, AVL9, GRIK4, REL, GPHA2, PSMB1, ARHGAP44, ASB13, PSMG2, SPATC1L, QPRT, ARHGDIG, MKKS, BIN1, UGCG, CCNH, FBXO3, CHURC1, IPO4, BMP8A, CSTB, AP3S2,
LRP2BP, PEX14, SEPTIN4, MGST3, TRIM14, CDKN2B, SMU1, TKTL2, EDIL3, TBC1D2B, EMILIN3, MROH7, PNPLA7, AURKA, ARTN, APMAP, TMPRSS12, MISP, ZFP2, CCDC127, COQ7, USP42, EMD, CUL5, SACK1H,
HMMR, WDR1, LIF, POU2AF3, CFAP299, STK3, SLCO3A1, ATG5, POLM, RYK, C10orf88, TOR1AIP1, ODF4, APOB, VPS29, ETNK2, PSMA6, IFI44L, FRRS1, GJB1, EP400, TRIM8, TPPP2, CUL4A, TMCC2,
M6PR, EPB41L3, MARK4, MRPS11, EPS15L1, ADGB, MINDY1, CYTH2, MRPL58, RNF13, SLURP1, ADIPOR2, LRMDA, SGO2, OASL, USP54, S100B, ANKRD55, CALHM4, FASTK, PLP1, ZNF384, ALPK2, ELOVL1, SLC16A3,
ARID4B, SLC28A3, NDUFC2, ZNF217, EIF3I, OSTN, FA2H, PFKFB2, SNX27, DCT, SMTNL2, PCDHAC1, KLHDC8A, SLCO2A1, AASDHPPT, KANSL2, CNNM2, CDC16, MRPL35, EFCC1, ZSWIM7, FAM168B, YOD1, PRSS56, ARID1A,
OR52D1, ECSIT, KRT222, SELENOT, KCNJ16, SPAM1, SMAP2, RAB30, TMEFF1, PBDC1, MOCS2, SNRPD2, PDCD6, HES6, MMP10, TBXAS1, ATPAF2, MTRR, SEPTIN3, GML, TRAPPC3, NUDT15, MAP1LC3B, FGGY, TPT1,
GALNTL5, PSMD14, AURKB, OPTN, PLET1, ZNF503, DENND2C, TAF13, UTP3, LCTL, SCN10A, TMEM184C, COA4, ACP7, PNPO, ANKRD28, ACOT8, RBKS, GSX2, FOLR2, ZYX, PGF, PLCL1, PNRC1, PGRMC2,
LOC101928991, CEPT1, CCDC32, DTD1, ABCD3, ORC3, NSUN4, TUBA3E, TMEM190, CDC42BPG, MAP2K6, GPR162, S100A16, OTX1, TNFSF15, YARS1, STC1, STARD10, B3GNT8, ACKR4, KLF7, TSHZ2, PPIP5K2, LRRC27, NAPSA,
GTPBP8, ANTKMT, PCDHGA2, ZNF652, MT-ND3, HSPA4L, FAN1, UBQLN3, FAM228B, RSRC1, SEC16B, ZSCAN30, MANEA, MUS81, HGH1, CIMAP1D, PYCR2, SLC51B, INHBB, TCHHL1, NDUFA3, ATP8B1, S100A3, EIF2AK1, LRRC49,
RNF115, CREB3, IMPG1, ELF4, ENTPD2, EMC9, ZNF169, TRIP11, TRAF3, ELP3, RIMKLA, ATG12, CA2, FRS3, MOK, OMG, TFPI, BEX3, REEP5, C1orf115, CLDN12, APCS, NCKIPSD, NAA60, SLC6A9,
ATP5F1A, HECW1, SHCBP1, PLEKHG3, TTC39B, RNF222, SLC25A5, MTMR4, SELENOI, CDHR3, OTOS, SLC36A1, KCTD21, NOL6, SLC4A3, ATP2B3, PDZD7, CYP2S1, RRAGB, KPNA1, BAZ2B, ATP8A2, LTAP1, FEZ1, TAOK2,
CPAP, MARCHF5, ZNF438, RNF224, OCM, NEGR1, DCTN3, USP19, SNRPD3, SNX5, SDF4, CLDN11, HAPLN2, GATM, ESD, AGR3, LTC4S, OR10J5, TIMCC, TMEM45A, KLF2, AGPAT3, UPK1B, DCDC2, PPM1A,
HDHD2, UQCRC2, AICDA, PITRM1, MYH7, YAE1, AMD1, HHAT, SFRP2, DDX47, BDKRB2, MCRIP2, SGSM3, STK24, COX6A1, PLK1, GATAD2A, ABCC2, NRBP1, RAB29, GOLGB1, AKR1B1, DIP2A, RASSF2, EIF3F,
SERINC5, CYSLTR1, EXOG, RAF1, LPIN1, BBS7, C9orf85, SMURF1, SNX6, CLYBL, ELAPOR2, CA13, NXPE3, FAM78B, SAMD15, NDUFAF2, NICN1, PSAT1, NIPA1, KIF13B, TMEM50B, FANCD2OS, SEC24A, PCBD2, TMEM185A,
DAP3, SLC25A31, SLC35B2, USP33, DMBT1, BTD, COQ9, ITGAD, TIMM22, MIMS1, ALDH16A1, CPTP, RTN4IP1, WDR18, SOX10, GFI1B, FAM135A, JKAMP, SLC39A13, VEGFB, ADAMDEC1, PLAC8, MYO3B, CARD9, MINAR1,
SPTLC2, IRAK1, CDC5L, ENDOD1, MRPL22, MRPL4, ZNF665, ADAM23, GUCY1A2, RERG, ANKIB1, MPP4, GREM2, CBLC, GLUL, MYO6, RAP1GDS1, HLX, TCP11L1, AP2A1, TRAF7, ELAVL1, LEMD3, RHOJ, MOBP,
NDUFA2, SOWAHB, TADA2B, GFPT2, CTBP1, RHAG, NODAL, NPHP4, RAMAC, BARD1, NEURL3, TSLIG3C, PALB2, MDP1, MED21, MPZL2, NGFR, TEX36, GAS6, ABRAXAS2, PRR18, SULT1C3, EPCAM, GALNT15, TARM1,
PHB1, NUS1, RNF128, ALG1, GLTP, ACTA1, FNDC8, SLC3A2, PIGT, RABEPK, FKBP3, WWOX, AP1G1, SLC45A3, RPS28, CCDC177, EMILIN2, UBASH3A, CDCA7, NXPH2, BNIP3L, ACTB, TJP3, NDE1, NHERF2,
PSMD1, TOM1L2, CMTM5, VPS52, RGS2, BACE1, CCL25, CIB3, GLDN, PGGHG, RIC3, SUDS3, PCDHA2, NDUFB2, DDX1, HCN2, APBB1, NOC3L, ATP6V0A1, ERAL1, TFCP2, CD72, ANKRD35, MMEL1, FBXL7,
TMCO1, VKORC1L1, MCM2, PSMD5, MINPP1, GKAP1, HSPBP1, PANX2, SCARB2, THOC5, SMPDL3A, PHYKPL, DLX5, FCF1, LMNA, NDUFV2, VEPH1, NEDD1, PGLYRP2, MED8, TTC1, SRP54, PSMA5

Low expression (599):
NMI, MAOA, NCKAP1L, EYA1, SMARCAD1, POPDC1, PRKCG, KIF11, PCDHGA9, HK2, ATP4B, TDRD6, ARL13B, SAXO6, CELF3, RAC3, RADX, PLXNB2, SGMS2, MST1R, VWA5B1, HRH3, FREM1, C15orf40, SAXO2,
TMEM121B, OR10P1, ZNF467, NPPC, IRAK1BP1, FGFBP1, STK32B, RAPGEFL1, COL7A1, TNFRSF1A, CD6, CTXN1, ANPEP, CLRN1, ARL15, SORCS2, PFKFB4, NPR3, GGH, CCDC17, RIC1, PIK3R6, TMEM196, DLC1, EPC2,
RFC5, IL23A, ZMAT1, MOXD1, AKR1C4, LINGO3, ATP7A, DAB2, HPGD, ZNF777, DKC1, B9D1, SLC7A11, XRCC1, KLHL28, CYB561, DOCK4, TRAM1, SPATA21, ARHGAP33, GPR39, ITPRIPL1, MIMS2, GPSM1, PTPN2,
CSPG4, NPL, MMD, PSIP1, VEGFC, ACBD7, CBLN1, PRRG1, TNFRSF18, PPP1R17, TMEM229A, ALPK1, SOX30, TES, KCTD13, DOCK2, GPR137C, KIF24, IL5RA, IQGAP3, SLC30A2, GCM2, ITPRIP, RTBDN, LRRC58,
SPAG8, PDK1, SACK1A, CITED2, NAT14, SYNGAP1, CDC42BPA, SPATA46, PRM3, IL18, RNFT1, ELMOD2, SLC66A1, ITM2C, TSNAXIP1, MAP3K14, TM9SF1, CBX4, TFAP2B, F11R, ITPKA, RFC1, EXOC3L2, JPH2, DRP2,
FAM13C, ZNF335, ZBTB37, DMRT1, TBX19, RAP2B, LUC7L2, XKR4, CD200R1L, PELP1, KLRG2, SRD5A2, SYCP1, ORC4, PROS1, GRXCR1, TMEM263, HNRNPA2B1, TBCCD1, PDXP, NPFFR2, SFPQ, OLR1, SASH1, NUDT13,
SUN5, SUZ12, WDR19, KCNJ4, CNBP, UNC13B, LAMC3, CACNA1G, ZNF287, C5orf47, INTS13, TRAPPC6A, CYP8B1, TRPC6, IL9R, HPD, HNRNPM, TMOD4, SERPINB9, ZNF14, RGS9, FAM131A, PCK2, SEC14L2, PSME2,
NNAT, AJAP1, MOB1A, TM9SF2, SEPTIN12, TMEM86A, PRR23A, RAB17, CASP3, ZC3H12D, C16orf90, CFAP90, FCMR, ZGPAT, SF3B3, ITGB2, STYK1, GFRA2, CENPE, DNAAF3, RDH5, ZNF606, ARHGDIB, FBXL3, TRIM40,
FRMPD2, LOC390937, CCDC68, MMP20, KCTD2, RAPH1, FADS2, CD3D, NREP, DOCK8, RAI2, DLG4, CCDC181, MPP7, TSLIG3A, USP30, UBTD1, PIGS, FOXS1, ITGAL, CSE1L, FMOD, DCLK1, S100A8, SH3TC2,
TET3, ADAD1, PSMB8, NUP35, NOTUM, TARDBP, SP110, POLE, SARNP, ZP1, OR1Q1, CDC42SE1, MTG2, LGR4, SCAI, RNF25, TAC1, ZCCHC24, PIWIL1, ZSCAN5B, ZMYND10, PRAG1, LDHA, OSBPL11, SHISA7,
USP53, DNAJB5, LTBR, MECP2, MPIG6B, CDKL3, ZER1, LDLRAD3, CELF2, SMARCA1, HEBP1, B2M, CNPPD1, MAN2C1, ERBIN, SEC14L1, PCED1B, NYX, MOB3C, POSTN, APOH, NCF1, GDPGP1, TRIM60, NWD2,
CPPED1, MS4A1, B3GNT4, PCDHGB4, GSE1, MRPL33, WNT10A, FAM107A, TP53I11, LUC7L3, MALT1, BFSP2, MAB21L4, LCN8, MIB2, GNG13, SDC3, CNNM4, SRRM4, PPP1R3B, PKIB, ERLIN2, TNC, SIGLEC10, TBC1D20,
EP300, GRIK3, ZC3H12A, LGALS4, RPTN, PDLIM4, LRRN2, NCCRP1, RELN, CAPN10, OXTR, KLF10, PHF8, KLHL6, QRFPR, GFY, PCDH8, C2orf80, PPP1R3C, STEEP1, BEST1, PRDM16, FHIP1B, GAS7, HORMAD2,
PLEK, EDNRB, CD2AP, JPH4, HS2ST1, UNK, SSC5D, DCLRE1A, HECTD4, EYA2, ICAM5, LRRD1, LAMB3, CDCA2, TREM2, SP7, SHC1, NPY1R, TAS2R31, RIMS3, RAD54L2, ABCD1, SLC2A12, PKHD1L1, SPINT2,
NR1I2, REV1, IMP4, CAMK2A, SLC6A17, ACR, INTS14, PAXX, COA5, ZC3H3, LOC101928761, LIMD2, VWA2, PLEKHH2, TROAP, DIMT1, NARF, SHISA5, CCDC57, KCNH3, GDF1, KIRREL1, GCM1, ZNF729, ZFP36L2,
CD47, MERTK, IL1RAP, CHTF8, IGSF6, MMRN1, RFX4, AGBL5, SNAI3, SSTR1, NAAA, BAZ1B, CDIN1, RARRES1, PTPRK, TRMT10C, MNMIP1, PCDH20, TBPL1, NCF2, SLC46A1, HEY2, GAL3ST2, SMAD9, RBM12,
EML5, C8A, C3orf70, BRWD3, TUBAL3, DRD3, CCDC82, NDST3, KRT4, SLC44A5, ARPC5L, CENPC, KLF5, SUGP2, EEPD1, ZNF25, LGALS3, SPIB, ATR, PCDHGB6, SUN1, CKMT2, ZNF780B, TOB1, SPRN,
FXYD3, ARHGEF7, ADAM12, LUZP2, ORAI3, POR, ZMIZ2, ANKRD26, CENATAC, TRPA1, KY, PRKG1, NQO1, LTBP4, PTPRB, C2CD4C, RAD9B, PUM2, NEUROD2, BAG4, HOXC10, CBFA2T3, HTRA3, IER5L, NDC80,
TRMT13, GPR20, GNB4, C9orf78, TMEM116, GFI1, OR1L8, PIGA, CCNB3, KCNK18, SPATC1, TMEM267, GPR146, POLR1D, MAPK8IP3, ACOT2, ADGRD1, DBR1, TXNL4B, CD2, DDR2, GSDMD, TINAG, SMARCAL1, ZFAND3,
PCSK1, LIN28A, SLC25A41, MTCL1, PRDM6, SNX18, NEMP1, GPR83, SRSF10, TXN2, KCNK5, DNAI4, GPR26, CMKLR1, PER1, IZUMO3, FNDC3A, INSM1, POLR3D, SAMD14, TTPAL, PPP1R26, ATP6V0D2, RSPH4A, IGFBP5,
INHBA, ATP9A, RAB5B, GALNT13, FNBP4, GNAQ, ATXN1, MPP2, ADGRL3, SFRP5, ZNF646, MFAP3, SMIM24, MMP25, KHDRBS2, MPEG1, DRC5, EIF2AK4, KHNYN, GLOD4, ST3GAL2, TTC36, ARFGAP1, KLK12, XCR1,
HDGFL3, CDX1, ABCA9, ARG2, CRELD2, SLC12A9, COCH, MGAT4C, DYNLT1, CTPS2, CDK13, CDK5R1, AP4S1, DNAI3, FBXL14, XPO5, MCMDC2, CYRIA, RAB23, MAP3K2, CTDNEP1, CHST9, CTU1, RSPH14, SCN3A,
CASZ1, CST5, AMPD1, PLA2G2F, LIN7A, GALR3, SPHKAP, SRA1, BRI3, IRF2BPL, IQCC, TMIE, FFAR3, SLC60A1, STAC, TIPE3, MNT, SLC22A25, EPOR, AADACL4, DMRTC2, PARP6, UACA, AP4E1, PALM,
CFAP126, CFAP141, SPOCK3, S100A13, IQGAP2, CHN2, ITIH4, BBIP1, PLPPR4, GJA3, CACNG3, MOV10, PHC3, MAP3K5, FLT3LG, EGFL7, RIMS2, KIF2B, CCR10, WWC1, FBXO43, TRRAP, TMEM47, ACE2

Gene list: intermediate stratum of r5BM
